# OXIDOPAMINE HYDROCHLORIDE

Organism: Homo sapiens
Source: Harmonizome dataset DGIdb Drug Targets 2026
Set type: drug
Association: protein-drug associations by data aggregation and curation
Measurement: association by data aggregation

Genes (17):
MEN1, TDP1, KMT2A, GLS, RAD52, POLH, RECQL, APEX1, CBX1, PLK1, FEN1, USP1, POLK, KDM4E, KDM4A, MAPT, VDR

Link: https://dgidb.org/results?searchType=drug&searchTerms=OXIDOPAMINE HYDROCHLORIDE
